GO Biological Process Annotations 2025
Organism: Homo sapiens
Source: Harmonizome
curated annotations of genes with biological processes

mRNA 5'-splice site recognition: PRPF39, PSIP1, SFSWAP, SNRPC, SRSF1, SRSF12
  Recognition of the intron 5'-splice site by components of the assembling spliceosome. (Gene Ontology, GO_0000395)
atrial septum primum morphogenesis: ACVR1, GATA4, SOX4, TGFB2
  The process in which anatomical structure of an atrial septum primum is generated and organized. (Gene Ontology, GO_0003289)
negative regulation of glial cell migration: ATP1B2, CERS2
negative regulation of aggrephagy: HDAC6, LYPLA1
follicular B cell differentiation: FCGR2B
  The process in which a B cell in the spleen acquires the specialized features of a follicular B cell. Follicular B cells are major population of mature recirculating B cells in the spleen and are located in the B-cell follicle region. (Gene Ontology, GO_0002316)
radial glial cell differentiation: FGF10, GPR157, LOC102724023, METTL14, METTL3, STAT3
  The process in which neuroepithelial cells of the neural tube give rise to radial glial cells, specialized bipotential progenitors cells of the brain. Differentiation includes the processes involved in commitment of a cell to a specific fate. (Gene Ontology, GO_0060019)
regulation of pyruvate kinase activity: JMJD8
retrograde trans-synaptic signaling: TENM2
renal phosphate ion absorption: NHERF1
  A renal system process in which phosphate ions are taken up from the collecting ducts and proximal and distal loops of the nephron. In non-mammalian species, absorption may occur in related structures. (Gene Ontology, GO_0097291)
protein localization to cleavage furrow: ARF6, RAB11FIP3
dopamine biosynthetic process from tyrosine: TH
  The chemical reactions and pathways resulting in the formation of dopamine (3,4-dihydroxyphenylethylamine) from L-tyrosine, via the metabolic precursor 3,4-dihydroxy-L-phenylalanine (L-dopa). Dopamine is a catecholamine neurotransmitter and a metabolic precursor of norepinephrine and epinephrine. (Gene Ontology, GO_0006585)
activation of protein kinase A activity: ADCY8, FBN1
  Any process that initiates the activity of the inactive enzyme protein kinase A. (Gene Ontology, GO_0034199)
UDP-D-xylose biosynthetic process: UXS1
  The chemical reactions and pathways resulting in the formation of UDP-D-xylose, uridinediphosphoxylose, a substance composed of xylose in glycosidic linkage with uridine diphosphate. (Gene Ontology, GO_0033320)
postsynaptic specialization organization: TMEM108
protein localization to pericentriolar material: GOLGB1, NUDCD3
carbon tetrachloride metabolic process: CYP2E1
regulation of mitotic recombination: ERCC2, MRE11, RAD50, ZSCAN4
  Any process that modulates the frequency, rate or extent of DNA recombination during mitosis. (Gene Ontology, GO_0000019)
axis elongation: BMP4, NKD1
  The developmental growth that results in the elongation of a line that defines polarity or symmetry in an anatomical structure. (Gene Ontology, GO_0003401)
IRES-dependent translational initiation of linear mRNA: RBM4
regulation of proteasome assembly: UBLCP1
negative regulation of growth rate: TMPRSS4
pyrimidine ribonucleotide metabolic process: AK3, AK5, CMPK1, DHODH, ENTPD4, ENTPD7
  The chemical reactions and pathways involving a pyrimidine ribonucleotide, a compound consisting of nucleoside (a pyrimidine base linked to a ribose sugar) esterified with a phosphate group at either the 3' or 5'-hydroxyl group of the sugar. (Gene Ontology, GO_0009218)
T-helper 17 cell chemotaxis: CCR2
  The directed movement of a T-helper 17 cell in response to an external stimulus. (Gene Ontology, GO_0035705)
U6 2'-O-snRNA methylation: LARP7
lead ion transport: SLC11A2
  The directed movement of lead (Pb) ions into, out of or within a cell, or between cells, by means of some agent such as a transporter or pore. (Gene Ontology, GO_0015692)
sno(s)RNA metabolic process: NUDT16, NUDT16L1
negative regulation of DNA damage checkpoint: BRD4, PPP1R10
  Any process that stops, prevents, or reduces the frequency, rate or extent of a DNA damage checkpoint. (Gene Ontology, GO_2000002)
positive regulation of receptor binding: ANXA2, B2M, BDNF, HFE, MMP9
  Any process that activates or increases the frequency, rate or extent of a protein or other molecule binding to a receptor. (Gene Ontology, GO_1900122)
terminal button organization: NLGN1, NLGN2
  A process that is carried out at the cellular level which results in the assembly, arrangement of constituent parts, or disassembly of a terminal button. A terminal button is the terminal inflated portion of the axon, containing the specialized apparatus necessary to release neurotransmitters. (Gene Ontology, GO_0072553)
response to carbon monoxide: KCNMA1
  Any process that results in a change in state or activity of a cell or an organism (in terms of movement, secretion, enzyme production, gene expression, etc.) as a result of a carbon monoxide (CO) stimulus. (Gene Ontology, GO_0034465)
